Organism: Saccharomyces cerevisiae S288C
Source: Saccharomyces Genome Database phenotype annotations (part 5 of 9)

Genes whose perturbation gives this phenotype, continued:
- MSC1: null, systematic mutation set, small defect in vacuolar fragmentation PMID:23383298
- TOR1: null, systematic mutation set, moderate defect in vacuolar fragmentation PMID:23383298
- ABM1: null, systematic mutation set, small defect in vacuolar fragmentation PMID:23383298
- DDC1: null, systematic mutation set, small defect in vacuolar fragmentation PMID:23383298
- ECM11: null, systematic mutation set, moderate defect in vacuolar fragmentation PMID:23383298
- BAS1: null, systematic mutation set, small defect in vacuolar fragmentation PMID:23383298
- PFF1: null, systematic mutation set, small defect in vacuolar fragmentation PMID:23383298
- UBI4: null, systematic mutation set, small defect in vacuolar fragmentation PMID:23383298
- ILT1 (Ilt1p): null, systematic mutation set, small defect in vacuolar fragmentation PMID:23383298
- YHR049C-A: null, systematic mutation set, small defect in vacuolar fragmentation PMID:23383298
- YDR431W: null, systematic mutation set, small defect in vacuolar fragmentation PMID:23383298
- YOL046C: null, systematic mutation set, small defect in vacuolar fragmentation PMID:23383298
- PST1 (Pst1p): null, systematic mutation set, small defect in vacuolar fragmentation PMID:23383298
- RPS11A: null, systematic mutation set, small defect in vacuolar fragmentation PMID:23383298
- RHB1: null, systematic mutation set, moderate defect in vacuolar fragmentation PMID:23383298
- YCK3: null, systematic mutation set, small defect in vacuolar fragmentation PMID:23383298
- BUD7 (exomer complex subunit): null, systematic mutation set, small defect in vacuolar fragmentation PMID:23383298
- PET309: null, systematic mutation set, small defect in vacuolar fragmentation PMID:23383298
- LEU3: null, systematic mutation set, small defect in vacuolar fragmentation PMID:23383298
- ARI1: null, systematic mutation set, small defect in vacuolar fragmentation PMID:23383298
- GAS1: null, systematic mutation set, small defect in vacuolar fragmentation PMID:23383298
- CIN10: null, systematic mutation set, small defect in vacuolar fragmentation PMID:23383298
- YDR269C: null, systematic mutation set, small defect in vacuolar fragmentation PMID:23383298
- PRC1 (carboxypeptidase C PRC1): null, systematic mutation set, small defect in vacuolar fragmentation PMID:23383298
- IFM1: null, systematic mutation set, small defect in vacuolar fragmentation PMID:23383298
- GAS4: null, systematic mutation set, small defect in vacuolar fragmentation PMID:23383298
- YDR338C: null, systematic mutation set, small defect in vacuolar fragmentation PMID:23383298
- NOP13: null, systematic mutation set, small defect in vacuolar fragmentation PMID:23383298
- TYW3: null, systematic mutation set, small defect in vacuolar fragmentation PMID:23383298
- ATG21: null, systematic mutation set, small defect in vacuolar fragmentation PMID:23383298
- MIY3: null, systematic mutation set, small defect in vacuolar fragmentation PMID:23383298
- AIF1: null, systematic mutation set, small defect in vacuolar fragmentation PMID:23383298
- AIM23: null, systematic mutation set, small defect in vacuolar fragmentation PMID:23383298
- SNQ2: null, systematic mutation set, small defect in vacuolar fragmentation PMID:23383298
- GIS3: null, systematic mutation set, small defect in vacuolar fragmentation PMID:23383298
- SNG1: null, systematic mutation set, small defect in vacuolar fragmentation PMID:23383298
- DCW1: null, systematic mutation set, small defect in vacuolar fragmentation PMID:23383298
- YMR206W: null, systematic mutation set, small defect in vacuolar fragmentation PMID:23383298
- CTS1: null, systematic mutation set, small defect in vacuolar fragmentation PMID:23383298
- SEG1: null, systematic mutation set, small defect in vacuolar fragmentation PMID:23383298
- NRG1: null, systematic mutation set, small defect in vacuolar fragmentation PMID:23383298
- MIS1: null, systematic mutation set, small defect in vacuolar fragmentation PMID:23383298
- MCH1: null, systematic mutation set, small defect in vacuolar fragmentation PMID:23383298
- YNR025C: null, systematic mutation set, small defect in vacuolar fragmentation PMID:23383298
- SPS100: null, systematic mutation set, small defect in vacuolar fragmentation PMID:23383298
- VPS21: null, systematic mutation set, moderate defect in vacuolar fragmentation PMID:23383298
- RPS12: null, systematic mutation set, small defect in vacuolar fragmentation PMID:23383298
- YPT6: null, systematic mutation set, small defect in vacuolar fragmentation PMID:23383298
- GAL83: null, systematic mutation set, small defect in vacuolar fragmentation PMID:23383298
- YGR011W: null, systematic mutation set, small defect in vacuolar fragmentation PMID:23383298
- XRS2: null, systematic mutation set, small defect in vacuolar fragmentation PMID:23383298
- YHR130C: null, systematic mutation set, small defect in vacuolar fragmentation PMID:23383298
- YLH47: null, systematic mutation set, small defect in vacuolar fragmentation PMID:23383298
- VPS45 (Vps45p): null, systematic mutation set, moderate defect in vacuolar fragmentation PMID:23383298
- HPT1: null, systematic mutation set, small defect in vacuolar fragmentation PMID:23383298
- ASR1: null, systematic mutation set, small defect in vacuolar fragmentation PMID:23383298
- YIL032C: null, systematic mutation set, small defect in vacuolar fragmentation PMID:23383298
- MSC6: null, systematic mutation set, small defect in vacuolar fragmentation PMID:23383298
- YOR376W: null, systematic mutation set, small defect in vacuolar fragmentation PMID:23383298
- TRF5: null, systematic mutation set, small defect in vacuolar fragmentation PMID:23383298
- TFB6: null, systematic mutation set, small defect in vacuolar fragmentation PMID:23383298
- RCE1: null, systematic mutation set, small defect in vacuolar fragmentation PMID:23383298
- IMA5: null, systematic mutation set, small defect in vacuolar fragmentation PMID:23383298
- ATG16: null, systematic mutation set, small defect in vacuolar fragmentation PMID:23383298
- MMS22: null, systematic mutation set, small defect in vacuolar fragmentation PMID:23383298
- HPF1: null, systematic mutation set, small defect in vacuolar fragmentation PMID:23383298
- IRC20: null, systematic mutation set, small defect in vacuolar fragmentation PMID:23383298
- BEM3: null, systematic mutation set, small defect in vacuolar fragmentation PMID:23383298
- VPH1: null, systematic mutation set, small defect in vacuolar fragmentation PMID:23383298; unspecified, classical genetics, vacuoles size increases relative to wt, but they fail to fragment like wt cells under hyperosmotic c PMID:31023825
- MTQ2: null, systematic mutation set, very strong defect in vacuolar fragmentation PMID:23383298
- PDA1: null, systematic mutation set, small defect in vacuolar fragmentation PMID:23383298
- SNF2 (SWI/SNF catalytic subunit SNF2): null, systematic mutation set, moderate defect in vacuolar fragmentation PMID:23383298
- YAP1801: null, systematic mutation set, strong defect in vacuolar fragmentation PMID:23383298
- KTR7: null, systematic mutation set, small defect in vacuolar fragmentation PMID:23383298
- RQC2: null, systematic mutation set, small defect in vacuolar fragmentation PMID:23383298
- NPR3: null, systematic mutation set, small defect in vacuolar fragmentation PMID:23383298
- YMR155W: null, systematic mutation set, small defect in vacuolar fragmentation PMID:23383298
- SUR7 (Sur7p): null, systematic mutation set, small defect in vacuolar fragmentation PMID:23383298
- EFT1: null, systematic mutation set, small defect in vacuolar fragmentation PMID:23383298
- URA10: null, systematic mutation set, small defect in vacuolar fragmentation PMID:23383298
- UNG1 (uracil-DNA glycosylase): null, systematic mutation set, small defect in vacuolar fragmentation PMID:23383298
- FRE7: null, systematic mutation set, small defect in vacuolar fragmentation PMID:23383298
- MXR2: null, systematic mutation set, small defect in vacuolar fragmentation PMID:23383298
- YLL047W: null, systematic mutation set, small defect in vacuolar fragmentation PMID:23383298
- CPR5: null, systematic mutation set, small defect in vacuolar fragmentation PMID:23383298
- RPN10: null, systematic mutation set, small defect in vacuolar fragmentation PMID:23383298
- LOS1: null, systematic mutation set, small defect in vacuolar fragmentation PMID:23383298
- MUP3 (Mup3p): null, systematic mutation set, small defect in vacuolar fragmentation PMID:23383298
- HSV2 (phosphatidylinositol-3,5-bisphosphate binding protein HSV2): null, systematic mutation set, small defect in vacuolar fragmentation PMID:23383298
- LCL2: null, systematic mutation set, small defect in vacuolar fragmentation PMID:23383298
- YIM2: null, systematic mutation set, small defect in vacuolar fragmentation PMID:23383298
- SHH4: null, systematic mutation set, small defect in vacuolar fragmentation PMID:23383298
- SEI1: null, systematic mutation set, small defect in vacuolar fragmentation PMID:23383298
- OSH6: null, systematic mutation set, small defect in vacuolar fragmentation PMID:23383298
- YLR374C: null, systematic mutation set, small defect in vacuolar fragmentation PMID:23383298
- NMA111: null, systematic mutation set, small defect in vacuolar fragmentation PMID:23383298
- YFL051C: null, systematic mutation set, small defect in vacuolar fragmentation PMID:23383298
- ATG29 (Atg29p): null, systematic mutation set, small defect in vacuolar fragmentation PMID:23383298
- DOT6: null, systematic mutation set, small defect in vacuolar fragmentation PMID:23383298
- PSP1: null, systematic mutation set, moderate defect in vacuolar fragmentation PMID:23383298
- YOR041C: null, systematic mutation set, small defect in vacuolar fragmentation PMID:23383298
- CTF4 (chromatin-binding protein CTF4): null, systematic mutation set, small defect in vacuolar fragmentation PMID:23383298
- CIN2: null, systematic mutation set, small defect in vacuolar fragmentation PMID:23383298
- RTT107: null, systematic mutation set, small defect in vacuolar fragmentation PMID:23383298
- YKL123W: null, systematic mutation set, small defect in vacuolar fragmentation PMID:23383298
- PHO23: null, systematic mutation set, small defect in vacuolar fragmentation PMID:23383298
- SEO1: null, systematic mutation set, small defect in vacuolar fragmentation PMID:23383298
- BNA1: null, systematic mutation set, strong defect in vacuolar fragmentation PMID:23383298
- YPR099C: null, systematic mutation set, strong defect in vacuolar fragmentation PMID:23383298
- CYT1: null, systematic mutation set, small defect in vacuolar fragmentation PMID:23383298
- ISU2: null, systematic mutation set, strong defect in vacuolar fragmentation PMID:23383298
- APQ12: null, systematic mutation set, very strong defect in vacuolar fragmentation PMID:23383298
- YIL108W: null, systematic mutation set, small defect in vacuolar fragmentation PMID:23383298
- HTD2: null, systematic mutation set, small defect in vacuolar fragmentation PMID:23383298
- BUD30: null, systematic mutation set, very strong defect in vacuolar fragmentation PMID:23383298
- YGR139W: null, systematic mutation set, small defect in vacuolar fragmentation PMID:23383298
- ILV1: null, systematic mutation set, small defect in vacuolar fragmentation PMID:23383298
- UBX2: null, systematic mutation set, moderate defect in vacuolar fragmentation PMID:23383298
- KTR4: null, systematic mutation set, small defect in vacuolar fragmentation PMID:23383298
- YDR215C: null, systematic mutation set, very strong defect in vacuolar fragmentation PMID:23383298
- ANY1: null, systematic mutation set, small defect in vacuolar fragmentation PMID:23383298
- DFG10: null, systematic mutation set, small defect in vacuolar fragmentation PMID:23383298
- YIL055C: null, systematic mutation set, small defect in vacuolar fragmentation PMID:23383298
- YLR402W: null, systematic mutation set, small defect in vacuolar fragmentation PMID:23383298
- YGL081W: null, systematic mutation set, small defect in vacuolar fragmentation PMID:23383298
- MNS1: null, systematic mutation set, small defect in vacuolar fragmentation PMID:23383298
- YJL135W: null, systematic mutation set, small defect in vacuolar fragmentation PMID:23383298
- TDA10: null, systematic mutation set, moderate defect in vacuolar fragmentation PMID:23383298
- RPA12: null, systematic mutation set, very strong defect in vacuolar fragmentation PMID:23383298
- HER2: null, systematic mutation set, small defect in vacuolar fragmentation PMID:23383298
- YLR171W: null, systematic mutation set, small defect in vacuolar fragmentation PMID:23383298
- FMP27: null, systematic mutation set, small defect in vacuolar fragmentation PMID:23383298
- YPL264C: null, systematic mutation set, small defect in vacuolar fragmentation PMID:23383298
- YUR1 (mannosyltransferase YUR1): null, systematic mutation set, small defect in vacuolar fragmentation PMID:23383298
- GAP1 (amino acid permease GAP1): null, systematic mutation set, small defect in vacuolar fragmentation PMID:23383298
- YBL036C: null, systematic mutation set, small defect in vacuolar fragmentation PMID:23383298
- RGA2: null, systematic mutation set, small defect in vacuolar fragmentation PMID:23383298
- OGG1: null, systematic mutation set, small defect in vacuolar fragmentation PMID:23383298
- SPT4: null, systematic mutation set, small defect in vacuolar fragmentation PMID:23383298
- MRPL28: null, systematic mutation set, small defect in vacuolar fragmentation PMID:23383298
- JJJ2: null, systematic mutation set, small defect in vacuolar fragmentation PMID:23383298
- YNL324W: null, systematic mutation set, very strong defect in vacuolar fragmentation PMID:23383298
- VPS15: null, systematic mutation set, small defect in vacuolar fragmentation PMID:23383298
- FES1 (Hsp70 nucleotide exchange factor FES1): null, systematic mutation set, small defect in vacuolar fragmentation PMID:23383298
- YGL138C: null, systematic mutation set, small defect in vacuolar fragmentation PMID:23383298
- VPS60 (Vps60p): null, systematic mutation set, strong defect in vacuolar fragmentation PMID:23383298
- YDJ1 (type I HSP40 co-chaperone YDJ1): null, systematic mutation set, small defect in vacuolar fragmentation PMID:23383298
- MEC3: null, systematic mutation set, small defect in vacuolar fragmentation PMID:23383298
- BUD13: null, systematic mutation set, small defect in vacuolar fragmentation PMID:23383298
- SNU66: null, systematic mutation set, small defect in vacuolar fragmentation PMID:23383298
- YHK8: null, systematic mutation set, small defect in vacuolar fragmentation PMID:23383298
- BDH1: null, systematic mutation set, small defect in vacuolar fragmentation PMID:23383298
- FDC1: null, systematic mutation set, small defect in vacuolar fragmentation PMID:23383298
- YLR111W (uncharacterized protein): null, systematic mutation set, small defect in vacuolar fragmentation PMID:23383298
- TPO5: null, systematic mutation set, small defect in vacuolar fragmentation PMID:23383298
- YJL070C: null, systematic mutation set, small defect in vacuolar fragmentation PMID:23383298
- YND1 (apyrase): null, systematic mutation set, small defect in vacuolar fragmentation PMID:23383298
- ARO3 (3-deoxy-7-phosphoheptulonate synthase ARO3): null, systematic mutation set, small defect in vacuolar fragmentation PMID:23383298
- RPP2A (ribosomal protein P2 RPP2A): null, systematic mutation set, small defect in vacuolar fragmentation PMID:23383298
- THI12: null, systematic mutation set, small defect in vacuolar fragmentation PMID:23383298
- GCS1: null, systematic mutation set, small defect in vacuolar fragmentation PMID:23383298
- ZUO1: null, systematic mutation set, small defect in vacuolar fragmentation PMID:23383298
- SDH4 (succinate dehydrogenase membrane anchor subunit SDH4): null, systematic mutation set, small defect in vacuolar fragmentation PMID:23383298
- YIG1: null, systematic mutation set, small defect in vacuolar fragmentation PMID:23383298
- MVB12: null, systematic mutation set, very strong defect in vacuolar fragmentation PMID:23383298
- CRZ1: null, systematic mutation set, small defect in vacuolar fragmentation PMID:23383298
- URM1: null, systematic mutation set, small defect in vacuolar fragmentation PMID:23383298
- VMA5: null, systematic mutation set, small defect in vacuolar fragmentation PMID:23383298
- MPA43: null, systematic mutation set, small defect in vacuolar fragmentation PMID:23383298
- MET2: null, systematic mutation set, small defect in vacuolar fragmentation PMID:23383298
- DSD1: null, systematic mutation set, small defect in vacuolar fragmentation PMID:23383298
- GAL2: null, systematic mutation set, small defect in vacuolar fragmentation PMID:23383298
- CYS3: null, systematic mutation set, small defect in vacuolar fragmentation PMID:23383298
- TUS1: null, systematic mutation set, moderate defect in vacuolar fragmentation PMID:23383298
- STB1 (Stb1p): null, systematic mutation set, small defect in vacuolar fragmentation PMID:23383298
- CHS5: null, systematic mutation set, small defect in vacuolar fragmentation PMID:23383298
- SMY1: null, systematic mutation set, small defect in vacuolar fragmentation PMID:23383298
- APA1: null, systematic mutation set, strong defect in vacuolar fragmentation PMID:23383298
- FUS3: null, systematic mutation set, small defect in vacuolar fragmentation PMID:23383298
- ZRT2 (low-affinity Zn(2+) transporter ZRT2): null, systematic mutation set, small defect in vacuolar fragmentation PMID:23383298
- UBP12: null, systematic mutation set, small defect in vacuolar fragmentation PMID:23383298
- PNT1: null, systematic mutation set, small defect in vacuolar fragmentation PMID:23383298
- YGL165C: null, systematic mutation set, small defect in vacuolar fragmentation PMID:23383298
- STP3: null, systematic mutation set, small defect in vacuolar fragmentation PMID:23383298
- NCR1: null, systematic mutation set, small defect in vacuolar fragmentation PMID:23383298
- BRE2 (Bre2p): null, systematic mutation set, small defect in vacuolar fragmentation PMID:23383298
- REX2: null, systematic mutation set, small defect in vacuolar fragmentation PMID:23383298
- INP1: null, systematic mutation set, small defect in vacuolar fragmentation PMID:23383298
- NUR1 (Nur1p): null, systematic mutation set, small defect in vacuolar fragmentation PMID:23383298
- ASK10: null, systematic mutation set, small defect in vacuolar fragmentation PMID:23383298
- FUN19: null, systematic mutation set, small defect in vacuolar fragmentation PMID:23383298
- PDR1: null, systematic mutation set, small defect in vacuolar fragmentation PMID:23383298
- KDX1: null, systematic mutation set, small defect in vacuolar fragmentation PMID:23383298
- OYE3: null, systematic mutation set, small defect in vacuolar fragmentation PMID:23383298
- IRC23: null, systematic mutation set, small defect in vacuolar fragmentation PMID:23383298
- GCN4: null, systematic mutation set, small defect in vacuolar fragmentation PMID:23383298
- VBA2: null, systematic mutation set, small defect in vacuolar fragmentation PMID:23383298
- ADE4: null, systematic mutation set, small defect in vacuolar fragmentation PMID:23383298
- TVP23: null, systematic mutation set, small defect in vacuolar fragmentation PMID:23383298
- UBR1: null, systematic mutation set, strong defect in vacuolar fragmentation PMID:23383298
- RPL41B: null, systematic mutation set, very strong defect in vacuolar fragmentation PMID:23383298
- SUN4 (putative glucosidase SUN4): null, systematic mutation set, small defect in vacuolar fragmentation PMID:23383298
- YNL013C: null, systematic mutation set, small defect in vacuolar fragmentation PMID:23383298
- RPL22B: null, systematic mutation set, small defect in vacuolar fragmentation PMID:23383298
- VIP1: null, systematic mutation set, small defect in vacuolar fragmentation PMID:23383298
- YMR304C-A: null, systematic mutation set, small defect in vacuolar fragmentation PMID:23383298
- PPN1: null, systematic mutation set, small defect in vacuolar fragmentation PMID:23383298
- GMC2: null, systematic mutation set, small defect in vacuolar fragmentation PMID:23383298
- HGH1: null, systematic mutation set, moderate defect in vacuolar fragmentation PMID:23383298
- MRX20: null, systematic mutation set, small defect in vacuolar fragmentation PMID:23383298
- PKP1: null, systematic mutation set, small defect in vacuolar fragmentation PMID:23383298
- MRP51: null, systematic mutation set, small defect in vacuolar fragmentation PMID:23383298
- VPS30: null, systematic mutation set, small defect in vacuolar fragmentation PMID:23383298
- RBK1: null, systematic mutation set, small defect in vacuolar fragmentation PMID:23383298
- YJL027C: null, systematic mutation set, small defect in vacuolar fragmentation PMID:23383298
- RPS21B: null, systematic mutation set, small defect in vacuolar fragmentation PMID:23383298
- DMC1: null, systematic mutation set, small defect in vacuolar fragmentation PMID:23383298
- YDL218W: null, systematic mutation set, small defect in vacuolar fragmentation PMID:23383298
- DID4: null, systematic mutation set, small defect in vacuolar fragmentation PMID:23383298
- USA1: null, systematic mutation set, small defect in vacuolar fragmentation PMID:23383298
- YMR320W: null, systematic mutation set, moderate defect in vacuolar fragmentation PMID:23383298
- FYV1: null, systematic mutation set, small defect in vacuolar fragmentation PMID:23383298
- YPR150W: null, systematic mutation set, small defect in vacuolar fragmentation PMID:23383298
- HES1: null, systematic mutation set, small defect in vacuolar fragmentation PMID:23383298
- YCR006C: null, systematic mutation set, small defect in vacuolar fragmentation PMID:23383298
- COQ1: null, systematic mutation set, small defect in vacuolar fragmentation PMID:23383298
- ELP4: null, systematic mutation set, small defect in vacuolar fragmentation PMID:23383298
- DBP7: null, systematic mutation set, small defect in vacuolar fragmentation PMID:23383298
- GIM3: null, systematic mutation set, small defect in vacuolar fragmentation PMID:23383298
- RPS30A: null, systematic mutation set, very strong defect in vacuolar fragmentation PMID:23383298
- CWP1: null, systematic mutation set, small defect in vacuolar fragmentation PMID:23383298
- YJL169W: null, systematic mutation set, small defect in vacuolar fragmentation PMID:23383298
- HAT2: null, systematic mutation set, small defect in vacuolar fragmentation PMID:23383298
- PET8: null, systematic mutation set, small defect in vacuolar fragmentation PMID:23383298
- RHO4: null, systematic mutation set, small defect in vacuolar fragmentation PMID:23383298
- MGA2: null, systematic mutation set, small defect in vacuolar fragmentation PMID:23383298
- RNP1: null, systematic mutation set, small defect in vacuolar fragmentation PMID:23383298
- RPS14B: null, systematic mutation set, small defect in vacuolar fragmentation PMID:23383298
- GPB1: null, systematic mutation set, small defect in vacuolar fragmentation PMID:23383298
- DIA4: null, systematic mutation set, small defect in vacuolar fragmentation PMID:23383298
- ICT1: null, systematic mutation set, small defect in vacuolar fragmentation PMID:23383298
- GOS1 (Gos1p): null, systematic mutation set, small defect in vacuolar fragmentation PMID:23383298
- CKB2: null, systematic mutation set, small defect in vacuolar fragmentation PMID:23383298
- RPS4A: null, systematic mutation set, strong defect in vacuolar fragmentation PMID:23383298
- URE2: null, systematic mutation set, very strong defect in vacuolar fragmentation PMID:23383298
- NCA3: null, systematic mutation set, small defect in vacuolar fragmentation PMID:23383298
- SUL1: null, systematic mutation set, small defect in vacuolar fragmentation PMID:23383298
- SER2: null, systematic mutation set, small defect in vacuolar fragmentation PMID:23383298
- NMA1: null, systematic mutation set, small defect in vacuolar fragmentation PMID:23383298
- YHL037C: null, systematic mutation set, small defect in vacuolar fragmentation PMID:23383298
- UFD2: null, systematic mutation set, small defect in vacuolar fragmentation PMID:23383298
- YKR104W: null, systematic mutation set, small defect in vacuolar fragmentation PMID:23383298
- GAT2: null, systematic mutation set, small defect in vacuolar fragmentation PMID:23383298
- OPT1: null, systematic mutation set, small defect in vacuolar fragmentation PMID:23383298
- GCV1: null, systematic mutation set, small defect in vacuolar fragmentation PMID:23383298
- YPL197C: null, systematic mutation set, small defect in vacuolar fragmentation PMID:23383298
- SLX9: null, systematic mutation set, small defect in vacuolar fragmentation PMID:23383298
- TRM13: null, systematic mutation set, small defect in vacuolar fragmentation PMID:23383298
- SCS3: null, systematic mutation set, small defect in vacuolar fragmentation PMID:23383298
- ATG33: null, systematic mutation set, small defect in vacuolar fragmentation PMID:23383298
- TGL4: null, systematic mutation set, small defect in vacuolar fragmentation PMID:23383298
- RGA1: null, systematic mutation set, small defect in vacuolar fragmentation PMID:23383298
- MSS11: null, systematic mutation set, small defect in vacuolar fragmentation PMID:23383298
- MLF3: null, systematic mutation set, small defect in vacuolar fragmentation PMID:23383298
- MRC1: null, systematic mutation set, small defect in vacuolar fragmentation PMID:23383298
- VPS28: null, systematic mutation set, strong defect in vacuolar fragmentation PMID:23383298
- HST4: null, systematic mutation set, small defect in vacuolar fragmentation PMID:23383298
- YKL070W: null, systematic mutation set, small defect in vacuolar fragmentation PMID:23383298
- PMA2 (H(+)-exporting P2-type ATPase PMA2): null, systematic mutation set, small defect in vacuolar fragmentation PMID:23383298
- RGI2: null, systematic mutation set, small defect in vacuolar fragmentation PMID:23383298
- CHS7: null, systematic mutation set, small defect in vacuolar fragmentation PMID:23383298
- OCH1: null, systematic mutation set, small defect in vacuolar fragmentation PMID:23383298
- YIL001W: null, systematic mutation set, small defect in vacuolar fragmentation PMID:23383298
- ALT1: null, systematic mutation set, small defect in vacuolar fragmentation PMID:23383298
- VPS36: null, systematic mutation set, very strong defect in vacuolar fragmentation PMID:23383298
- PAU4: null, systematic mutation set, small defect in vacuolar fragmentation PMID:23383298
- YOR199W: null, systematic mutation set, small defect in vacuolar fragmentation PMID:23383298
- YJL132W: null, systematic mutation set, small defect in vacuolar fragmentation PMID:23383298
- SDS23: null, systematic mutation set, small defect in vacuolar fragmentation PMID:23383298
- SUB1: null, systematic mutation set, small defect in vacuolar fragmentation PMID:23383298
- YDR094W: null, systematic mutation set, small defect in vacuolar fragmentation PMID:23383298
- BMT6: null, systematic mutation set, small defect in vacuolar fragmentation PMID:23383298
- RAS1: null, systematic mutation set, small defect in vacuolar fragmentation PMID:23383298
- RNQ1: null, systematic mutation set, small defect in vacuolar fragmentation PMID:23383298
- BPH1: null, systematic mutation set, small defect in vacuolar fragmentation PMID:23383298
- PKH1: null, systematic mutation set, small defect in vacuolar fragmentation PMID:23383298
- SAM4: null, systematic mutation set, small defect in vacuolar fragmentation PMID:23383298
- PYC2: null, systematic mutation set, small defect in vacuolar fragmentation PMID:23383298

Phenotype: vacuolar morphology: abnormal (sodium chloride)
Parent terms: is a vacuolar morphology: abnormal
